microRNA set: EIF3A
Species: Homo sapiens
Database: miEAA, NPInter mature

microRNAs (22):
- hsa-miR-138-2-3p
- hsa-miR-208a-3p
- hsa-miR-593-3p
- hsa-miR-21-3p
- hsa-miR-501-3p
- hsa-miR-1257
- hsa-miR-573
- hsa-miR-371a-3p
- hsa-miR-605-5p
- hsa-miR-3171
- hsa-miR-499a-3p
- hsa-miR-526b-3p
- hsa-miR-362-3p
- hsa-miR-885-3p
- hsa-miR-641
- hsa-miR-206
- hsa-miR-19a-3p
- hsa-miR-500a-3p
- hsa-miR-613
- hsa-miR-502-3p
- hsa-miR-208b-3p
- hsa-miR-1-3p
